Structure: mitotic domain 15
Species: Drosophila melanogaster
Database: Alliance of Genome Resources curated wild-type expression
Description: A mitotic domain region that is approximately 1 cell-wide and surrounds mitotic domains 8 and 23.
Identifier: FBbt:00000074
Synonyms: mitotic domain delta14-15
Parent terms: is a mitotic domain; part of stage 8 embryo

Genes expressed here (1):
- stg (string): (embryonic stage 9, in situ reporter) PMID:10101114
